# Synkinesis

Organism: Homo sapiens
Source: Harmonizome dataset DisGeNET Gene-Phenotype Associations
Set type: phenotype
Association: gene-phenotype associations curated from genetic association studies
Measurement: genetic association by data aggregation from genome-wide association and other genetic association studies

Genes (13):
ACKR3 ANOS1 CHD7 CLTA CXCL12 CXCR4 ECEL1 FGFR1 GUCY2D IHH KIF21A OSCAR PTPRC

Link: https://www.disgenet.org/browser/0/1/0/C0234362
